hyperphosphatasia with impaired intellectual development syndrome 4
Homo sapiens, Rat Genome Database disease ontology annotations

A hyperphosphatasia with impaired intellectual development syndrome that has material basis in homozygous or compound heterozygous mutation in the PGAP3 gene on chromosome 17q12.

Identifier: DOID:0070436
Synonyms: glycosylphosphatidylinositol biosynthesis defect 10; glycosylphosphatidylinositol biosynthesis defect 62; GPIBD10; GPIBD62; HPMRS4; HYPERPHOSPHATASIA WITH INTELLECTUAL DISABILITY SYNDROME 4
Parent terms: is a hyperphosphatasia with impaired intellectual development syndrome; is a Glycosylphosphatidylinositol Deficiency
Evidence codes: IAGP association of genotype and phenotype

Genes annotated directly (1):
- PGAP3 (post-GPI attachment to proteins phospholipase 3): IAGP from ClinVar; IAGP from OMIM; IAGP from ClinVar PMID:16199547; 3 more
